Coxsackievirus B6 (strain Schmitt): curated Gene Ontology annotations
Source: UniProt-GOA
Evidence codes: ISS sequence or structural similarity

host cell cytoplasm (cellular component, GO:0030430)
- Q9QL88 (Genome polyprotein): located in, ISS

host cell nucleus (cellular component, GO:0042025)
- Q9QL88: located in, ISS

ribonucleoside triphosphate phosphatase activity (molecular function, GO:0017111)
- Q9QL88: enables, ISS

positive stranded viral RNA replication (biological process, GO:0039690)
- Q9QL88: involved in, ISS

symbiont-mediated activation of host autophagy (biological process, GO:0039520)
- Q9QL88: involved in, ISS

symbiont-mediated suppression of host mRNA export from nucleus (biological process, GO:0039522)
- Q9QL88: involved in, ISS

symbiont-mediated suppression of host translation initiation (biological process, GO:0039606)
- Q9QL88: involved in, ISS
